# sma-3 (Dwarfin sma-3)

Organism: Caenorhabditis elegans
Source: ChIP-Atlas target genes
Method: ChIP-seq peaks within 1 kb of the transcription start site, averaged over public experiments; at most 1,000 genes are listed

Genes ranked by mean peak score (128):
Y80D4G.2, Y62E10A.3, C26H9A.3, K08D8.6, K08D8.1, Y57G11C.8, clec-9, fbxa-75, trf-2, sre-47, Y8A9A.2, Y51B9A.5, clc-23, ZK1053.2, elk-2, Y1A5A.1, C36E8.6, Y23H5B.3, pck-2, C53C11.4, rol-6, Y47H10A.4, Y41E3.13, asp-19, clec-223,
age-1, tasp-1, rnf-113, K01G5.10, fbxa-221, srh-246, rgs-8.2, rpl-3, irld-1, Y106G6E.8, mog-4, K08F11.1, rpa-2, rpl-15, K11H12.8, K11H12.1, rpl-18A, cyc-2.1, Y17G9B.5, rpl-35, cpt-3, F44E5.4, oac-12, F55C5.17, hsp-3,
C15H9.5, cbp-1, set-16, drr-2, his-37, C50F4.6, serp-1.1, ints-8, tag-340, nhl-2, sec-61.G, F32D8.7, F32D8.13, nhr-141, cct-8, Y55F3AR.2, ins-13, ZK1248.17, H41C03.3, cdc-48.1, C06A1.6, iff-2, F54C9.14, pot-3, Y105C5A.10,
cox-5A, Y53F4B.7, egg-5, ftt-2, Y71A12B.12, T27A8.7, W07G1.1, ugtp-1, sma-2, F16G10.6, C17H11.4, epg-9, cls-2, R107.5, rps-19, hsr-9, rps-3A, ifet-1, W09C5.12, trap-2, ile-2, Y53F4B.26, cmtr-1, epn-1, ppm-2,
vps-39, eel-1, rpl-12, lin-54, trap-3, sec-61.B, fbxb-58, eelo-2, Y54G11A.2, sym-4, lin-9, B0284.3, snr-4, hex-3, fbxb-85, tmie-1, algn-7, clec-158, crt-1, R11.4, kel-3, pph-5, din-1, nfm-1, mdt-26,
ift-43, fut-3, rnt-1
